Muscle cell, Embryo
Mus musculus, CellMarker 2.0

Cell Ontology: CL:0000187
Papers: Single cell RNA-sequencing reveals cellular heterogeneity and trajectories of lineage specification during murine embryonic limb development. Matrix biology : journal of the International Society for Matrix Biology 2019 (PMID 31874220)
Tissue: Embryo
Condition: normal

Marker genes (1):
- Myog (myogenin): experiment (PMID 31874220)
